# cl1 lung adenocarcinoma cell

Organism: Homo sapiens
Source: Harmonizome dataset TISSUES Text-mining Tissue Protein Expression Evidence Scores
Set type: tissue
Association: protein-tissue associations from automated text-mining of biomedical literature
Measurement: association by text-mining

The human lung cancer cell line CL1 was established from a 64-yr-old man with a poorly differentiated adenocarcinoma. (BRENDA Tissue and Enzyme Source Ontology, BTO_0003345)

Genes (19):
- ACE2 (angiotensin converting enzyme 2)
- S100A11 (S100 calcium binding protein A11)
- PARK7 (Parkinsonism associated deglycase)
- RRM1 (ribonucleotide reductase catalytic subunit M1)
- PTBP1 (polypyrimidine tract binding protein 1)
- TFRC (transferrin receptor)
- CYP1B1 (cytochrome P450 family 1 subfamily B member 1)
- UGT1A10 (UDP glucuronosyltransferase family 1 member A10)
- UGT1A8 (UDP glucuronosyltransferase family 1 member A8)
- CSF1R (colony stimulating factor 1 receptor)
- RB1 (RB transcriptional corepressor 1)
- AHR (aryl hydrocarbon receptor)
- PDGFB (platelet derived growth factor subunit B)
- HIF1A (hypoxia inducible factor 1 subunit alpha)
- ALPG (alkaline phosphatase, germ cell)
- ALPL (alkaline phosphatase, biomineralization associated)
- ALPP (alkaline phosphatase, placental)
- HK1 (hexokinase 1)
- CD4 (CD4 molecule)
